subpellicular microtubule
Homo sapiens, Harmonizome dataset COMPARTMENTS Text-mining Protein Localization Evidence Scores

Singlet microtubules that lie underneath the inner membrane complex and emanate from the basal ring of the conoid. (Gene Ontology, GO_0020025)

Set type: cellular component
Association: protein-cellular component associations from automated text-mining of biomedical literature
Measurement: association by text-mining

Genes (26):
- TUBA4A (tubulin alpha 4a)
- DPM1 (dolichyl-phosphate mannosyltransferase subunit 1, catalytic)
- RAB11B (RAB11B, member RAS oncogene family)
- RAB43 (RAB43, member RAS oncogene family)
- TUBA1A (tubulin alpha 1a)
- TPPP (tubulin polymerization promoting protein)
- TTL (tubulin tyrosine ligase)
- POTEI (POTE ankyrin domain family member I)
- ACT
- POTEF (POTE ankyrin domain family member F)
- ACTG2 (actin gamma 2, smooth muscle)
- FDFT1 (farnesyl-diphosphate farnesyltransferase 1)
- RING1 (ring finger protein 1)
- ACTA2 (actin alpha 2, smooth muscle)
- MGAT5 (alpha-1,6-mannosylglycoprotein 6-beta-N-acetylglucosaminyltransferase)
- GPI (glucose-6-phosphate isomerase)
- PTMS (parathymosin)
- DCX (doublecortin)
- IGF2R (insulin like growth factor 2 receptor)
- LAMP2 (lysosome associated membrane protein 2)
- MAP4 (microtubule associated protein 4)
- FTL (ferritin light chain)
- FTH1 (ferritin heavy chain 1)
- ACP3 (acid phosphatase 3)
- DNM2 (dynamin 2)
- G6PD (glucose-6-phosphate dehydrogenase)
